Organism: Homo sapiens
Source: ChEA3 tissue library, urinary
Content: genes co-expressed with the factor in samples of this tissue

Co-expressed genes (300):
POLR2M, TCF12, SMAD4, PCDH18, CASD1, ZNF14, RFX3, ZNF354C, NREP, TIA1, MAP3K1, AGTR2, CRISPLD1, FLRT2, SP3, LRP6, HEPH, RAB11FIP2, PTPRG, HNRNPLL, SEMA3D, CREB1, OPCML, ARHGAP5, PTPRD,
SULT1E1, DOK6, GPC3, MEST, EFHC2, QKI, ZNF12, DSEL, ATXN7L3B, SAMTOR, ETV1, DNMT3A, SPRED1, CDH11, ST6GAL2, IL17RD, DGKK, FRAS1, FERMT2, SP4, EDNRA, PCDH17, DACH1, ZNF334, E2F5,
ST6GALNAC3, ZBTB1, ZNF415, ERBB4, ROBO2, VPS54, ZIK1, ZNF730, MBTD1, ZNF84, EPC2, PRDM11, TP53BP1, ZFP1, ZNF134, MEX3C, BTBD3, EPB41L5, ITGA9, VEZF1, ZNF491, FBXO11, C1QTNF3, CTDSPL2, UNC5D,
PTPRO, WT1, INPP5F, THSD7A, APPBP2, ZNF610, UBTD2, LRRTM3, FAM117B, PALS1, TRIB2, ZNF253, ADGRL3, TNKS, RNF144A, KMT5B, ZBTB10, ZMYM2, N4BP2, KLHL9, PURG, GNG2, ATRNL1, TRIL, PLAG1,
RSBN1, ZBED5, FMN1, SF3B1, ZNF300, ZNF671, ADGRA3, ADAMTS16, PPP4R2, CLPX, CDC14A, CACHD1, WDR48, TENM4, ZNF140, ZNF43, KLHL13, KIDINS220, SMARCAD1, MIER3, MECOM, MAGI2, FREM1, GPC6, ANGPT1,
RP11-366M4.14, PDS5B, MAGED2, ARMH4, ERBIN, GPX7, ZNF254, ZNF418, SPTLC2, KBTBD2, ADGRL2, TRO, DDX6, BNIP3L, SNCAIP, ARB2A, RNF2, MAGEL2, TMEM26, DACH2, SCUBE3, PCMTD2, GRIN2A, ZNF699, ZNF148,
BMF, STAG1, LRP4, ATF2, RNF146, ALDH1A2, SLC39A10, LGR4, ZDHHC17, SPIN1, NOTCH2, CNTN4, UNC5C, HBP1, ZFP62, NOX3, ARHGAP42, ZBTB26, EPHA4, PABPC5, GUCY1B1, KDM5B, ARRDC3, ZNF558, KLHL14,
SKIDA1, PYGO1, ZNF184, CSRNP3, GABPB1, TMEM260, PDE3A, ZNF22, AZIN1, FZD4, ZNF260, ZNF214, MEIS1, PCM1, TEX26, RCBTB2, SOCS6, PODXL, TMEM35A, CNTN5, TMEM167A, FNBP1L, FNDC3A, ZNF423, ZNF518B,
ZNF625, PTEN, CMTR2, REST, ARMCX1, PRTG, FSTL1, HTR1E, PCDHB15, YAP1, CADM1, USP47, PAN3, OLFM3, ZNF322, ZNF532, SLC5A8, RASSF9, KLHL7, SESN3, EIF4B, GSPT2, PLXNA4, ADAMTS15, ITM2C,
KBTBD7, ZMYND11, ZNF197, CDH12, FAT4, PEG3, RNF111, EIF4G2, RCBTB1, CTC-394G3.2, LRRC17, KCNT2, FLRT3, ZMYM4, ZNF484, TRIM24, FZD7, PPM1A, ZNF441, FBN2, MAP4K3, EGFL6, ZNF154, PPM1H, KLF12,
ATP2B1, SENP7, ZNF606, ADD3, EDN3, ZBTB34, NKAIN2, COL21A1, CUL5, LHFPL3, SOSTDC1, ADNP, RNF38, TCF21, MMP16, APBA1, ZNF709, ZNF555, SMARCE1, UBE3A, BMP7, CBX5, GAS2, RARB, BACE1,
ZKSCAN7, DPP10, DOC2B, SESTD1, ZNF770, TJP1, ZNF300P1, SLC71A1, PPP2R5E, SIAH1, NDN, DENND5B, RBFOX2, CTPS2, PRICKLE1, PUM2, PDGFRA, SUCO, SEPTIN7, MIB1, KIAA0232, ZNF443, ZNF135, KHDRBS2, LCORL

Transcription factor: ZNF627 (zinc finger protein 627)
